rib
Danio rerio, ZFIN single-gene phenotypes, by affected structure or process

Endochondral bone that is intersegmental and rod-shaped, forming in the peritoneal membrane and attached to the vertebral parapophyses. Ribs protect and support internal organs.

Identifier: ZFA:0000538
Synonyms: dorsal rib; pleural rib
Parent terms: is a endochondral bone; part of non-Weberian precaudal vertebra
Child terms with annotated genes: rib of vertebra 5 (1); rib of vertebra 6 (1)
Aspect: zebrafish anatomy

Genes whose perturbation gives this phenotype (9):
- rspo2 (R-spondin 2): (hypoplastic) rspo2<js201/js201> ZDB-PUB-141203-53; (hypoplastic) rspo2<js202/js202> ZDB-PUB-141203-53
- nkx3-2 (NK3 homeobox 2): (alignment rib) nkx3-2<ua5011/ua5011> ZDB-PUB-210120-15
- abcc6a (ATP binding cassette subfamily C member 6a): (increased width) abcc6a<cmg52/cmg52> ZDB-PUB-180722-16; (bifurcated) abcc6a<cmg52/cmg52> ZDB-PUB-180722-16; (irregularly shaped) abcc6a<cmg52/cmg52> ZDB-PUB-180722-16; 4 more
- rabl3 (RAB, member of RAS oncogene family-like 3): (morphology) rabl3<zf3183/zf3183> ZDB-PUB-190814-13
- scxa (scleraxis bHLH transcription factor a): (bone mineralization decreased process quality) scxa<kg170/kg170> (AB) ZDB-PUB-190518-9; (bone morphogenesis decreased process quality) scxa<kg170/kg170> (AB) ZDB-PUB-190518-9
- bmp2a (bone morphogenetic protein 2a): (malformed) bmp2a<zf3957/zf3957> ZDB-PUB-221105-6
- plod2 (procollagen-lysine, 2-oxoglutarate 5-dioxygenase 2): (kinked) plod2<sa1768/sa1768> ZDB-PUB-160820-2; (curved) plod2<sa1768/sa1768> ZDB-PUB-160820-2
- sp7 (Sp7 transcription factor): (broken) sp7<hu2790/hu2790> ZDB-PUB-160320-10
- col1a1a (collagen, type I, alpha 1a): (fragile) col1a1a<dc124/+> (AB) ZDB-PUB-180418-64; (scarred) col1a1a<dc124/+> (AB) ZDB-PUB-180418-64; (deformed) col1a1a<dc124/+> ZDB-PUB-170508-2; 1 more
